# Heinz bodies

Organism: Homo sapiens
Source: Human Phenotype Ontology gene annotations

A type of erythrocyte inclusion composed of denatured hemoglobin.

Genes with this phenotype in their diseases (6):
- CASK (calcium/calmodulin dependent serine protein kinase): anemia, nonspherocytic hemolytic, due to G6PD deficiency (OMIM:300908)
- GPX1 (glutathione peroxidase 1): gluthathione peroxidase deficiency (OMIM:614164)
- HBA2 (hemoglobin subunit alpha 2): Heinz body anemia (OMIM:140700)
- HBB (hemoglobin subunit beta): Heinz body anemia (OMIM:140700)
- G6PD (glucose-6-phosphate dehydrogenase): anemia, nonspherocytic hemolytic, due to G6PD deficiency (OMIM:300908)
- HBA1 (hemoglobin subunit alpha 1): Heinz body anemia (OMIM:140700)

Identifier: HP:0020082
Parent terms: is a Erythrocyte inclusion bodies
